GFI1B (growth factor independent 1B transcriptional repressor)
Homo sapiens, ChEA3 tissue library, cervix

Content: genes co-expressed with the factor in samples of this tissue

Co-expressed genes (300):
GABPB2, DZANK1, AC074019.2, SLFN12L, IFT22, CPAMD8, ORAI2, C4orf36, SHH, GATA3, BCAS4, METTL2B, LRTOMT, SLC27A5, RP11-286N22.8, COX18, AC092933.4, ATP1A4, SNX29P2, ELF5, SAR1B, AKAP5, ZNF101, TAF8, MYL10,
RP5-1000K24.2, TRIM61, KCNA7, PDE4C, CEP112, CCDC150, SULT2A1, OPRD1, CYB5D2, FBXL18, PCDHGA8, TRAPPC2, PDE6A, OPA3, TMEM116, AMD1P4, CCDC30, SMIM22, UGT1A1, RSPH3, HINFP, OLA1P2, ZNF487, C15orf40, SYT5,
ZNF99, ACSM2B, GP2, AC027612.3, SLIRP-OT1, RPS11P6, ZNF233, ZBTB8B, NPAP1P2, LY6G5C, PNLIPRP1, PRND, CCDC24, CA5A, RP11-2I17.1, SSTR2, HERC2P5, ABHD1, CNKSR3, CFAP299, HERC2P8, RP11-229P13.2, ZNF677, COQ6, C2orf92,
ZNF726, DNM1P46, GNRHR2, TSPAN19, SLC30A8, KCNJ6, FAM221A, HELB, RP11-231P20.6, CACNG8, TSLIG3C, NUP42, MRO, RPH3A, RP11-153M7.3, NIBAN3, HTN1, MRPL48, RP3-499B10.3, MYO18A, KHDC1, CATSPER2, RP11-648O15.1, PNLIPP1, ZNF669,
GTF2IRD2P1, GFRAL, FANCD2OS, UGT2A1, ZNF8, COL28A1, KCNV1, KLRD1, IQCN, AGXT, IGHVII-30-43, TTLL10, LRCH3, ZFR2, PTPN7, TFDP2, LRMDA, ZNF432, NLGN4Y, KCNG4, RP11-74M13.4, C2, CLN3, DFFB, CTB-134H23.3,
ZNF552, TCF23, LRRC37A5P, AS3MT, ABCC13, DEPDC4, KBTBD12, ZNF250, CLCN3P1, MBD5, GUSBP5, P2RX2, BCAS3, VSIG1, KCNB1, DRC3, WDR93, CLEC1A, IDI2, TULP2, SV2B, TIPE3, CCDC125, GRM4, TRAPPC4,
AL354828.2, AC004076.7, ASPA, CLUL1, GSG1, PDZD7, GDF5-AS1, ZNF670-ZNF695, MITD1, PRORY, RPL12P42, C2orf81, ASB3, KNG1, ALG11, FAM197Y2, TBC1D27P, PLEKHM1P1, POLN, RP11-1016B18.1, SNX18P12, CTD-2349B8.1, MAP4K1, TRIM69, WFDC11,
SUCLG2P4, SLC6A14, NOTO, ZNF567, TYW5, AC068044.1, SLC39A5, ZNF264, EXD1, CALM2P2, LGALS14, USHBP1, ZFP2, C12orf43, PAAF1, RP11-417N10.5, SLC35E1, CH17-125A10.1, GTF2IRD2, CCDC60, ZNF713, HAVCR1, MCHR2, OTUD6A, DTWD2,
GPR4, SPACA9, OR7E21P, SNX18P14, SLC19A3, MYH4, AC126365.1, ZIC4, KRT8P24, ZNF829, TBXA2R, NOXO1, RAC1P4, KRTAP5-4, CA6, RASL10A, RBMXP2, MYH13, SYTL2, SPTSSB, KRT18P51, RP1-140J1.4, ATP6V0D2, C6orf141, MAGEB10,
HNRNPABP1, CRX, ATP12A, INSL3, LRRTM4, CHRNA3, WDR17, CLN8, GLYATL2, RP11-262D11.2, GOLGA2P9, AC138517.6, ZNF253, CHRNA7, HNRNPA1P43, CRCP, PCDHA10, BHMT, PPIAP13, LYRM4, PDE1B, UBAP1L, E2F3P2, AC098614.2, RP11-820K3.3,
FAM177A1, TMEM138, RP11-455G16.1, LRRC43, TLR7, ZNF439, RP11-58E21.1, ENDOV, USP9Y, CHST12, AC008132.13, BEST3, DYNC2LI1, EPHA10, SEPTIN14, SRP72P2, ZNF793, DHODH, DMGDH, KANK3, CCDC144NL, MTFMT, DUSP28, FAM180A, RNF125,
RP11-805F19.4, RPP14, ZNF429, CCDC157, CRIPTO, GFOD2, ASB8, TEKT3, RP11-542C16.2, FSD1, ACSBG1, ILKAP, CYB561A3, SVIP, ZNF70, POU5F1B, AIRIM, BCAS1, CTB-50L17.14, XPNPEP3, ZNF540, DSCAM, RGS11, CTC-429P9.4, TLCD3B
